GO term: osteoclast differentiation
Species: Bos taurus
Database: Gene Ontology annotations
Description: The process in which a relatively unspecialized monocyte acquires the specialized features of an osteoclast. An osteoclast is a specialized phagocytic cell associated with the absorption and removal of the mineralized matrix of bone tissue.
Identifier: GO:0030316
Synonyms: osteoclast cell differentiation
Parent terms: is a myeloid leukocyte differentiation
Child terms with annotated genes: multinuclear osteoclast differentiation (5)
Aspect: biological process
Evidence codes: IBA biological aspect of ancestor; IEA electronic annotation; ISS sequence or structural similarity

Genes annotated directly (4):
- CSF1 (colony stimulating factor 1): involved in, IBA; IEA
- SNX10 (sorting nexin 10): involved in, ISS
- GPR183 (G protein-coupled receptor 183): involved in, ISS; IEA
- SBNO2 (strawberry notch homolog 2): involved in, IBA

Genes annotated directly: involved in, IEA (13):
IREB2, CSF1R, CCN4, SLC4A2, TFRC, GAB2, TNFRSF11A, TNFSF11, FARP2, FAM174C, DCSTAMP, TYROBP, TRAF6

Further genes annotated to more specific terms (4):
TCTA, OCSTAMP, CD81, SH3PXD2A
